Organism: Homo sapiens
Source: Alliance of Genome Resources disease annotations
Evidence codes: IEP expression pattern

Associated genes (1):
- KIT (KIT proto-oncogene, receptor tyrosine kinase): marker, IEP PMID:7692836

Further genes annotated to more specific terms (13):
- BGLAP (bone gamma-carboxyglutamate protein)
- COQ6 (coenzyme Q6, monooxygenase)
- LZTR1 (leucine zipper like post translational regulator 1)
- MXI1 (MAX interactor 1, dimerization protein)
- NF1 (neurofibromin 1)
- NF2 (NF2, moesin-ezrin-radixin like (MERLIN) tumor suppressor)
- NME1 (NME/NM23 nucleoside diphosphate kinase 1)
- NME1-NME2 (NME1-NME2 readthrough)
- NME2 (NME/NM23 nucleoside diphosphate kinase 2)
- NME2P1 (NME2 pseudogene 1)
- PRUNE1 (prune exopolyphosphatase 1)
- SMARCB1 (SWI/SNF related BAF chromatin remodeling complex subunit B1)
- VEGFA (vascular endothelial growth factor A)

Disease: neurofibroma
A moderately firm, benign, encapsulated tumor resulting from proliferation of SCHWANN CELLS and FIBROBLASTS that includes portions of nerve fibers. The tumors usually develop along peripheral or cranial nerves and are a central feature of NEUROFIBROMATOSIS 1, where they may occur intracranially or involve spinal roots. Pathologic features include fusiform enlargement of the involved nerve. Microscopic examination reveals a disorganized and loose cellular pattern with elongated nuclei intermixed with fibrous strands. (From Adams et al., Principles of Neurology, 6th ed, p1016)
Identifier: DOID:962
Synonyms: neurofibromas
Parent terms: is a peripheral nerve sheath neoplasm
Child terms with annotated genes: neurofibrosarcoma (2); plexiform neurofibroma (1); neurofibromatosis (12)
